Organism: Homo sapiens
Source: Harmonizome dataset ENCODE Transcription Factor Binding Site Profiles
Set type: transcription factor binding site profile
Association: gene-transcription factor binding site profile associations by binding of transcription factor near transcription start site of gene in cell line
Measurement: transcription factor DNA-binding by ChIP-seq

Genes (2164):
ACO1, CZIB, CXCR5, BTBD3, DPM1, TEDC1, E2F8, FOXL1, GBP2, BZW1, ARG2, ADAMTS2, ACBD6, CACNA1F, COPS2, ABHD14A-ACY1, ANKMY1, GLS, DNASE1L3, DCTD, ARHGEF2, FZD8, CENPV, CDHR4, EXD1,
CLCF1, CARTPT, AKR1D1, ATP1A2, CCNP, FOSL1, COL6A2, DNAJB1, ACVR2A, CH25H, DUS4L, DNAJB7, FFAR3, DEPDC4, FEZF1, DHRS7C, DNA2, EHD2, FEM1B, CHMP4C, CREBL2, BCKDHA, ERO1A, FZD4, DNAAF3,
GINM1, CCT2, GARIN4, YJU2B, ATP5PD, ACTB, CYP2C9, DAP, FKBP9, CDV3, CTBP1-DT, AKT3, ADAD2, DEFB1, DIXDC1, COQ10B, ANGPTL8, CRYGN, ATF2, DGCR8, DUSP6, CCDC47, C1orf210, FAHD1, DNAI1,
CCDC163, CREG1, CYB561A3, APOC1, FZR1, CCNA2, ARSL, EEF1G, GFOD2, ANP32B, DOCK4, MIR1915HG, ARNT, AGER, FDXR, FXYD5, CCNL2, BUD13, CTH, CFAP119, LINC02693, RTL8B, DST, ARPC1A, BMS1P4,
MTRFR, FAM86FP, FBN2, DEPDC1, DNM1L, AGPAT4, ANKRD17, DYNC2H1, DYNC1LI2, COA6, CCDC167, CCL8, ARIH2OS, DNM2, DKC1, DERL2, ANKRD53, ELAVL3, APOL6, FAM181A-AS1, COX20, ARFGAP3, SACK1C, CD2, DGKH,
FIBP, FARP1, GCKR, CBR4, CEP15, APAF1, CPB2, FAAP20, DHRS11, EAF2, CALM2, CEBPZ, ASAP1, CHD2, CABYR, ALDH3B1, EVC2, DDX11L2, CNST, GGA1, C9orf163, ARHGEF17, CCDC57, EIF2AK3, FXYD2,
CYSRT1, C1orf174, APOL3, BBOX1, FAM171A2, DUS3L, AGXT, FNBP1, CCNT2, FBXW7, FOXM1, CLEC9A, ATRX, GABPB2, ABRAXAS1, FRMPD2, BAZ2B, FLT3, CKAP4, CCDC71L, CABS1, ADAP1, BLID, COPS3, CRAMP1,
FAR2, COL20A1, ERAS, F7, CDC20B, APBA3, ETFDH, ARHGEF12, ACVR1, ATG9B, DCTN3, ATP6V1G2, ANG, DHX34, SLF1, CTF1, BICDL3P, ADAM21P1, CALHM5, EHD3, CIITA, EEIG1, FCRLB, ANKRD9, ARF4,
CPD, DOHH, ABCB4, ABCF3, E2F2, FBP2, CCDC102B, GALNT9, COL6A4P1, ACP1, CPM, ACADVL, ACOT13, FRRS1L, FUNDC1, BSDC1, EXD2, ESM1, APOM, CCNJ, ASCL2, AIMP1, CSF3, CSRNP1, CDK4,
CSDE1, CABLES2, ART3, EAPP, ENO1-AS1, CDS2, DENND1B, CNOT1, SLF2, EFR3A, BNIP2, ASB16-AS1, CCDC66, BYSL, GALE, CHRNA1, AKNA, CYP51A1, CNTNAP4, ANKRD2, DOLK, BDNF-AS, DTNB, EBLN2, DNAAF19,
ADO, BRD7, CSNK1G1, ANGPTL1, DIRAS3, GART, PPP3CA-DT, ABCA15P, ETNK1, ATP5MC3, CARD16, ANXA7, FAM13B, CLASP2, CNKSR3, ARL2, FLJ21408, CARD9, EXT2, AGO3, BDH2, GLYAT, ABCA13, FLOT2, CD63,
COMMD3-BMI1, ABHD5, GAS6, ASB2, CYP2C19, EFNA1, CLEC14A, RPP38-DT, AP3M1, CASZ1, COA5, CILP, CARHSP1, GALNT3, CYB5R4, ASPHD1, FILIP1L, MCRIP1, DAGLB, ADGRL2, ADAM17, ADAT1, ALDH8A1, GLRX2, DUSP8,
HDIP1, GARIN5B, CABCOCO1, ANGPTL3, ARHGEF33, CTSL, AGMO, CDT1, EPB41, NHSL1-AS1, ECH1, CCL13, FAM86EP, FGF14, ABHD4, BEST1, DCUN1D5, DTWD2, AGO2, DMTF1, ABHD17B, EIF4E, ATP5MC1, CALHM4, CC2D2B,
FST, CCDC159, FAM131A, CCT3, EBPL, GAR1, CANX, ANGPTL4, FAM120A, DCAF17, AMFR, ERRFI1, BCAS4, RTL8C, LINC03042, SNHG32, CAPN1, FBLN5, GIMAP1-GIMAP5, CCND2, CCDC90B, CYCS, CSTA, ATP6V0C, BDNF,
ARHGAP11B, ARL8B, ATP6V1E2, CDKL5, C16orf95, EWSR1, EIF4B, ACSM3, CAHM, CALR, CPXCR1, EIF2AK1, COX4I1, CFAP95, CD109, ACY1, AGAP1, CCL20, CHTOP, C1S, GGNBP2, CD55, C3, FBXO11, CCDC80,
DKKL1, FNDC4, ASAP2, VPS26C, CD274, GAST, CCNK, ALG13, ANKRD22, AEBP1, ARHGAP10, ABHD11, CSNK1E, ANK2, GLMP, FBXL19-AS1, ZNF22-AS1, EIF3I, GGPS1, FTL, NDUFAF8, CWC25, AP1S1, ACSM1, BAG3,
C2orf76, CEP63, AIFM2, S1PR3, EVPLL, BLOC1S3, TSLIG2, GARIN5A, ELMOD1, APLF, CIB3, ABLIM1, FGD2, EIF4A3, ERP29, CDCP2, ETNK2, CEMP1, CUTC, CALCB, ABHD6, CCDC22, DNAJC25-GNG10, ATP2C1, COQ8A,
BLOC1S1-RDH5, COLEC12, WASHC3, PSMA3-AS1, BKGD, FOXD2, GGNBP1, CATIP, AGGF1, DCTN6, ANKRD36BP1, CRYZL1, FKBP15, BCL10, CFD, FAM219A, ADSS2, DHRS7, EIF2B4, DDX10, COL12A1, BICD1, BRAT1, ATP5MC2, CD2BP2,
CALB2, ENDOU, DAG1, COX19, ANKRD11, DACT1, ACAT2, AP1AR, DDI2, RAB5IF, CFAP36, CLUH, CCDC121, CD14, ERLEC1, ABHD14B, C5orf15, ALDH1L2, CACNB1, ACTBL2, CLASP1, CLTCL1, CAPN11, DIABLO, COQ4,
FAR1, GLI2, GAS2L1, EFHD2, FAM89A, ACSS3, ERCC6, ALKBH2, AFF1, AKAP9, BHLHE40, BMPR1B, CCSER1, GABARAPL1, FOLR3, ANXA2R, ERCC5, DESI2, B4GALT1, CCT6A3P, ARHGAP25, CYP2U1, CMTR2, AADAC, EZR,
BMERB1, CDADC1, AP1M2, ACOX2, CSGALNACT1, AZI2, BLMH, CAST, FAM167A, GABPB1-IT1, ADRA1B, CLK4, CXCL14, DISP1, BTF3, CENPI, CYB5R5, FAM169A, CTXN3, C19orf47, ARHGAP19, FAM177A1, AP1S2, CORO7-PAM16, C1GALT1,
ADM2, DIAPH3, CXCL1, CCDC50, GBA2, ESRP1, C6orf132, ENO1, FXYD1, C5orf22, F8, CDC7, C1orf53, ACTL7A, C21orf91, C5AR1, G2E3, CHST10, GMCL1, ARPC1B, CDC42, CLBA1, COG5, FLRT3, CELA2A,
FGB, CEP57, AAK1, MIDEAS, FASLG, CBX1, DUSP23, GALNT2, CYP2D6, ATF6, GALM, ADGRG3, ALKBH7, CGA, CYSTM1, CCDC39, BTAF1, DNAI7, FRYL, CLDN12, C5orf63, ATP5ME, EDA2R, CHD7, DENND6A,
DUSP14, DTL, AIDA, CDA, DDAH1, ERH, FOXF2, ARHGAP33, DNAJC25, BRD4, CHPT1, G6PC3, CD302, CTNS, ACOT9, SPRING1, BAP1, EIF4H, AP1G1, ALKBH8, F3, ARMC12, POFUT3, CDKL4, ATF1,
FBXO32, ATXN1L, ANKRD1, BNIP3L, FKBP11, CDR2, TMEM267, ARMC3, COL26A1, GLA, CAPN5, CCNQ, TENT5A, G0S2, CTRB2, RAMAC, EID1, EFEMP2, C22orf23, CXorf58, CCP110, GDPGP1, CYBRD1, DMBT1, CCBE1,
CRTAP, EVI5L, CCDC32, CCDC82, ATP6V1G1, GBP3, DLX5, C4orf33, BGN, AKAP5, ALDH2, AVPI1, DPY30, DR1, EPM2AIP1, CDK2AP2, ABT1, CTDSP1, ERVK13-1, PJVK, CTDP1, CDC40, ASCC3, ERLIN2, ADGRF3,
C9orf72, TEKTIP1, ANGEL2, DCUN1D4, CPNE1, ARIH2, DDX41, CAV2, CCDC28A, COQ5, ABCA17P, CREB3, CFAP97, ARID3A, GLG1, ATAD1, CBY1, AXL, BSN-DT, AGA, FOXN1, EFTUD2, FSTL5, UQCC6, CTNNA1,
FAM3B, ATP11C, FAM86HP, ANKRD24, DNAJC12, C7orf25, C11orf96, CUL4A, GLS2, ADAMTS15, CAMK4, ADAM28, C4orf46, CXCR1, DOCK5, DLEU2, GBP1P1, BTN2A1, FIBIN, DDX6, ACTA2, ADORA3, CA12, AXDND1, DISP2,
DNAJB11, ANKRD10, DACT3, RLIG1, FLJ33534, GINS2, C18orf63, ODR4, ATP6AP2, MYG1, GAREM1, CCDC174, CDC14B, FN1, CSNK2A3, MINDY1, CD38, ABCF2, COL8A1, ADH5, ARMC9, B3GLCT, CT55, DNAJC15, CASP9,
CAMK2N2, CDK19, CCL23, CIPC, FAIM2, FAM135A, BTG3, FOSB, ARL4D, CSMD3, CHCHD1, FRZB, ASPH, FTSJ3, DLEC1, DLG2, MIGA2, B3GALNT2, CCDC138, DHPS, ANKZF1, ENTPD3-AS1, CENPH, COL4A1, CSRP2,
CCDC158, EFL1, DBT, FNDC3B, FBXW11, GK, CDYL2, CNOT6L, ACTR1B, GGTA1P, ANAPC10, AVPR2, FAM86DP, ERG28, C1R, FAM86B2, CSNK1G3, ARID5B, EEF1A1, ADAMTS6, ERI1, EPHX4, AGBL2, C11orf86, FFAR4,
ADH4, GABRA5, ACIN1, CAAP1, F2RL2, CDK5RAP3, PKD1L1-AS1, CXXC1P1, ENTPD7, BRD8, GLRX, DCTN1, EIF2B2, DAW1, ABCA8, AGFG2, CMYA5, CFAP61, DHRS4-AS1, AP2M1, FNIP1, EZH1, ADGRF4, CPEB2, AKR1C1,
AMDHD2, DDX42, ANGPTL6, ARHGEF6, CEP85L, TENT5B, ALDH6A1, DHCR7, CNGA3, CCM2, FAM47E, BLVRB, GCK, GBP1, ABCC3, DEGS1, DNAJA3, ATG3, ARHGAP28, EMC9, CWC27, INTS11, FMC1, DNAH7, GARS1,
FAM163B, FER1L4, TCIM, DDIAS, EIF4G2, CACYBP, CAPNS2, CORO2B, CCAR1, MIR4453HG, GAS2L2, AIMP2, ANXA9, EIF4EBP2, CHAC1, CRKL, CA5BP1, CEP162, CREB3L2, COQ2, DDX39A, CNDP2, ADAR, CDK8, AQP8,
ATP1B3, CUBN, ARID4A, ALAS1, BRAF, EEF2KMT, AMD1, ARL15, CALCRL, FIS1, ARL4A, ACOX3, ACACA, DPP4, AP4B1, CPSF4, CMC1, BICC1, ACADSB, CA13, FBL, GK5, FAM24B-CUZD1, ARL6IP5, BLM,
FAM76B, C1RL, ELF2, ELK1, DUSP18, CALD1, FAM86C1P, GAB2, CSTF1, FBXL13, PEX39, ARHGAP24, DCAF11, C16orf89, CTSF, CCDC124, CTSC, ACTR2, EIF1AD, AASDHPPT, ABCA2, LINC02817, CEP55, ACOT12, DIPK2A,
ATG12, DDAH2, ADAMTSL4, CYP2W1, FAAP100, FDPS, ARL2-SNX15, GAPDH, FYB1, C5, CSPP1, CCDC127, CREB5, ANO1, EPS8L3, CTCF, ACLY, CDK13, GDI2, CASC3, SPEM2, ARHGAP19-SLIT1, C2CD3, AZIN2, ABHD14A,
FOXRED1, CIMIP5, DECR2, CXCL17, CHCHD7, SELENOI, C5orf34, ERI3, CCT8, VPS50, ATL3, ATMIN, CABLES1, EHBP1, DIPK1A, EXOSC9, CHAF1A, COPA, BLOC1S1, GEMIN8, BAK1, CTBP1, ECSIT, FAM86C2P, CEP70,
CPOX, EPHA4, GCSAML, FCHO1, FGD4, DDX11L10, E2F3, DARS2, CDC37L1, EVC, ADAM19, GIMAP1, ARMC5, BTRC, FAM186A, ENOSF1, ETV1, CDC37, DCUN1D3, DNM3OS, DLEU1, GFOD1, CENPL, CDO1, CAB39,
CFAP47, AGPAT5, ALG1, INTS15, C1QTNF9B, GDPD1, ETF1, CCT5, FAM184A, COPZ1, GHITM, CDK16, DENND4A, ATP2B4, FHIP2A, FAM138D, CNN1, RMC1, COX6A1, CERT1, C9orf152, ATG16L1, CHSY1, FANCB, ZBED11,
CIROZ, CCDC85B, C8orf58, GH1, DNAJB9, CANT1, COX7B, ELANE, FBXO8, BCDIN3D, ADRM1, CEP95, CHMP1B, CENPU, CD151, C11orf71, EIF4EBP3, CDKN2D, ETS1, ACBD5, CHRNB3, AKAP13, CRK, CAP1, ANAPC2,
ATG5, FAM187B, ADK, CASP4, ATRN, GINS4, CAMSAP2, FNDC11, ELP2, CBS, DPYSL3, EIF5A, COL24A1, ANGPTL5, APBB2, DNMBP-AS1, DMRTB1, APOLD1, EPHA2, CHD8, EIF3D, COL5A3, EIF1AX, DENND5A, DDX5,
FRA10AC1, ATP13A1, ADD3, EMP2, COX7A2, RETREG2, ALG8, CYP24A1, BLOC1S5, DGCR11, BUD31, FAM3A, AP1M1, GJD4, AGK, FAM219B, FN3KRP, CCDC171, ATG16L2, FKBP3, EMG1, DSG3, DTX4, EMC8, GLIS3,
DYSF, FADS1, CTBS, CFAP410, DKK3, CDK5RAP2, FAP, ARID4B, DLX4, APEH, CYB5D2, DNAJC3, ATAD5, COL6A3, GABRA4, ARL5B, EIF5, GABARAPL2, DHRS7B, ADAMTS9-AS2, FMNL2, EGOT, ATG4B, ESYT2, EIF2S2,
FGF1, CCNB1IP1, CAV1, FNTA, CFL1P1, LIAT1, CXCR2P1, ABCE1, ENC1, DDA1, CUEDC1, APOC1P1, CRHBP, DTWD1, CCPG1, GHR, CNIH4, CRELD1, BPESC1, FHIP1A, AP2B1, AGPAT1, CTDSP2, AKR1B1, APPBP2,
BLOC1S5-TXNDC5, FEM1C, CPN2, BBC3, CASK, ASH2L, FKBP14, FBXO34, CALCOCO2, B4GALT5, BSN, EIF4G3, ABHD13, CTDSPL2, DYRK1B, ASL, FAXDC2, C1QTNF9, C11orf91, EP300, DDX52, CDH11, AASDH, CHST4, CEP89,
BMAL2, C4orf51, FANCM, CERKL, LINC02249, DDX19B, CCDC181, ARHGEF40, APOOL, EXT1, FLVCR2, ANP32A, ARPC2, FOXO3, ETHE1, ALS2, AMPD2, ANXA2, ABCG4, MOSMO, ACTR3C, ARRB2, CCNH, COL4A3, APOC3,
ANKRD40, GMDS, CYB5A, CDC42BPG, CD160, CYBA, C1orf21, DAAM1, BCL6, CDC6, DENND2A, FOXN3, BCL2L13, ATAD2, BORCS7-ASMT, BACE2, BRIX1, ATN1, ARF1, BICRAL, FAM216A, ABHD10, CHIC2, CSNK1D, CEP44,
FAM204A, CCT6A, TEPSIN, CDC42SE1, EMP1, ECE2, FASTKD3, CYP4V2, DNAJC16, ANO3, CD68, ARMCX4, EBLN1, C2CD2, ELOVL6, ELOVL3, ANAPC15, STMP1, BTF3L4, CXXC1, CDR2L, GDF7, LTAP1, CNPPD1, DHX9,
CYREN, CACHD1, CLTA, C17orf100, BPGM, DSE, CFAP20, AURKB, FMN1, FUNDC2, DYRK3, DHX32, CLIP4, DGKA, FCER1G, CEP192, FBXL19, AAMP, CREB3L4, ARPC5, ETV4, EIF4EBP1, FANCF, COLGALT2, BANF1,
CECR2, ARF6, DCAF12, CYB5R1, KNL1, CLN6, SACK1E, DIRC1, ENPP1, AHI1, ATF7, C3orf80, DOCK7, ABCA3, CFHR3, CRYAB, CD27, AADAT, GAK, BAG4, DRAM2, CEP126, CBFA2T2, CDC42BPA, FMO4,
BRD1, FCRLA, FPGS, GALNT11, CHEK1, FLJ37201, ACBD3, ADSL, CAPS, CXADR, FBXO22, FBXO22-AS1, CTSD, CLTB, DENND2C, AGPAT2, ATP5PF, ABCA4, DEFB134, C9orf85, EPC2, CDK5RAP1, DYNLT3, EPC1, AOAH, FIMP1,
CTSS, BZW2, DCAKD, GCM1, CBX5, ANKRD13D, FANCE, CAPZA1, ALDH4A1, CFAP221, DDX39B, GBGT1, CFAP107, FLJ13224, CIMIP2A, CRY1, ASS1, GALNT12, AMACR, CATSPERD, ATP1A1, ARHGAP22, CEBPB, RIPOR1, APLN,
COG1, FRMD6, AP4M1, FYTTD1, CFAP418, CFLAR-AS1, ERVMER34-1, ANKRD42, DNAJC28, GPAT3, DHRS4, CC2D1B, FOXJ3, ADAMTS9, GALR1, FAS, CTC1, GLYATL1, BDP1, DDX19A, DDHD2, ETFB, DDIT3, FAF1, CCDC142,
AP2A1, FGF22, CNTROB, BRINP3, CDK9, CPTP, ARMC10, CTTNBP2NL, GRK3, AARS1, FAM180B, C17orf58, COG4, FBXL18, CMC2, FAH, DCUN1D2, DMXL1, C10orf67, CETN2, ALDOA, CD101, APRT, DNAJC19, FYN,
FLYWCH1, LRRC8C-DT, ABCA11P, ACOT7, DDR2, ALLC, CEP170, CD200R1, ASB5, ATP5MG, DRP2, FUT5, CCNF, DDB2, BCL2A1, CES4A, FNTB, DCT, ABLIM2, AFAP1L1, RETREG3, EMC10, DRC2, COQ8B, DHX30,
ENGASE, ALG10B, GABPA, DMAC2, SACK1B, RETREG1, FAM53A, CELSR3, ARTN, COMMD3, CSGALNACT2, CDCA2, GALK2, ARHGAP11A, COMMD9, FLNB, DYM, BBIP1, ELP3, FBXL8, DHX15, EFHD1, CPA4, G3BP1, COXFA4L3,
C3orf49, FBXL3, B4GALT2, BDKRB1, ACOX1, ATG4C, FHAD1, ANKHD1, ABCC1, ACER2, ADAMTS1, BCRP2, COTL1, ABCB11, CCL26, CLINT1, COMT, CAPS2, APPL2, DCP2, CCDC157, DDX31, GGT5, ABL2, AURKA,
ERCC8, ALCAM, FUT3, BTBD19, CBX3P2, ATPSCKMT, CCDC14, FITM2, ALDH18A1, FBLIM1, ECI1, CPS1-IT1, ARSI, NIBAN1, CUZD1, CACNB4, EPCIP, ATRAID, ESRRA, CLDN25, FMN2, ATP5IF1, NAXD, GIMAP4, CMAHP,
ACAD8, BAZ1B, SLC49A4, CRELD2, TMEM268, ASF1A, GCHFR, DDIT4, GGCT, CPSF6, ANXA4, CCDC18, ALOX5AP, EED, COX18, EFCAB11, ADARB1, ATP1A4, ENKD1, TOGARAM1, FAM53B, FHL2, CDKN2C, FLJ44635, ANAPC13,
EEF2, CNOT8, C17orf107, CYB5D1, CUL1, BRCA2, C22orf15, BORA, CCDC122, GDPD4, C16orf86, DEFB128, EIF3A, CTSO, G6PD, CEP164, BCRP3, CLOCK, DNAJC7, EXTL2, BATF2, CLDN22, GLIS1, AGTRAP, DHRSX,
DNAJC1, BCAP31, DDX21, ADAMTS14, AZU1, CLPX, ATE1, APPL1, CAMK2G, FAM229B, EARS2, CSNK1A1, CD37, DCTN2, CCDC89, FAM8A1, ARRDC4, C21orf58, EMD, CLCN3, EEF2K, DCTPP1, CRYM, ASNSD1, EPHB2,
CDH18, CELF6, CHCHD2, GLTPD2, BMPR1A, EIF3IP1, COL4A4, ABCG1, ELOVL5, ADRB2, BOD1L1, SMIM29, ALG1L2, BCL3, DUSP1, C12orf60, CEBPG, ABCA10, ILRUN, EFNB1, FBH1, CCSER2, BRDT, TRIR, AP2S1,
ALDH3A2, GIN1, ARPP19, ACBD4, DBP, CTR9, ARAP3, AMER1, BIRC3, CFH, FBXO38, CCN2, FAM120AOS, DXO, DHRS12, APBB3, GFER, CCDC61, LINC02902, C1QTNF7, CXCL8, GADD45A, ETV5, COPS5, COX14,
GLYCTK, FAM110A, VCF2, CPED1, CSNK1G2, DDX20, CISH, DDX27, EPHA1, BCAP29, CHP1, NIBAN2, GALNT6, ALOXE3, CUL2, C2CD2L, ALPK1, GCH1, FZD5, FBLL1, BRCA1, SPMIP3, CAT, ATP9B, EIF3M,
C4BPA, CLDN16, APOO, ARIH1, DPYD, DCANP1, CNTN4, ARMCX3, C1RL-AS1, FCF1, CKS1B, CD9, CALCA, DPH3, DYNLRB1, FRAS1, ALG12, CAPN8, AP5S1, ACAD9, DPY19L3, BET1L, FAM20C, ALG5, ATXN3,
CAMK2D, FDX1, CITED4, DPH5, AGTPBP1, FADD, ENTPD4, ACAA2, ADIPOR1, GBE1, FGL1, DNASE2, ARPC5L, GFM1, ATP2A2, FTSJ1, DEPDC5, GLI3, CCNG2, ACKR4, EPAS1, ARID5A, AP4E1, RMP64, CCDC160,
ACOT2, CMSS1, ELK4, ARMCX2, AHCYL1, ADAMTSL1, CDK17, ARL5A, ANKRD13C, CDC42EP4, ATG2B, AREL1, CAGE1, FHOD1, CPNE9, ERCC4, FSTL1, ANKRD33, MIA2, CYP2D7, DAPK3, CCDC88B, FTX, DRAM1, CNOT7,
MIR3667HG, DCLRE1B, ZC3H11D, CCDC9B, CD248, FMR1NB, FNBP1L, COG6, F11, BCL2L10, DNMBP, EXOC6B, FBXO48, CCDC6, BIN3, CPEB3, APC2, CFAP299, CAMP, EDN2, EDEM2, C5orf46, ATP11A, CACUL1, CFAP184,
ATP11B, CROCCP3, FSTL3, ANTXRL, CLLU1, FAAP24, FANCL, CLCC1, EIF4A2, ANP32A-IT1, COL5A2, CORO7, CCNQP1, GALNT15, CREG2, CDNF, DRC8, CRAT, BFAR, FRAT1, GCC2, CLEC2B, EIF5A2, FBXL17, DLG4,
APOBEC3B, FRMD5, ENSA, DPYSL2, CCDC9, BCAT1, FNIP2, ACTMAP, DIAPH2, EFR3B, HAPSTR1, ENPP2, ERBB3, SACK1A, GEMIN2, ACTG1, FADS3, CTHRC1, AASS, CEP68, COL6A1, ENOX2, DOP1A, CCSAP, CNOT2,
ABCB7, EIF1, AMPD1, DNAJA1, AKT1S1, BET1, FGF2, BTBD7, FXR2, CHMP4A, CCNI2, CHMP2B, CLEC2L, ACYP2, AGTR1, FAM162B, AIG1, TRAPPC14, C11orf65, EXOSC5, CRNDE, FSAF1, FAM120B, CWF19L1, SNHG28,
C22orf31, EHHADH, CLMB, ATP6V1G3, CCDC106, AMT, EIF2A, EFCAB7, CPSF3, ATR, FLNA, RUSF1, FAM50B, ERG, CLIC4, BCAS2, CDCA8, SPEN-AS1, AKAP7, FBXO31, ATP5F1D, DDIT4L, CLU, CXCL2, DNAAF5,
CHST14, CSF3R, ETV6, CMTM6, CARS1, ADPGK, ABLIM3, BCAR3, EMC2, CNR2, EMSY, BATF3, DMKN, EWSAT1, CDC5L, FARSA, FOCAD, COX7A1, EXOC8, SPMIP4, FAM76A, MIR646HG, CIRBP, CIB1, C10orf95,
ALDH7A1, CENPN, ATAD3B, BFSP1, ECM2, CCDC186, COPS8, CIDEB, DGUOK, CMTR1, CCT4, CMIP, CAPN2, COPS6, FUBP3, ARF3, CDC42EP3, CDIP1, ARL3, GLUD1, GALNT4, CISD1, ETV3, FOXP1, CCDC86,
CDC123, ESYT1, CFAP276, CIB4, COL4A2, DOC2B, ADAM9, C18orf32, FOS, DAB2IP, TSPOAP1, ASCC2, EXO1, FAM43A, ENPP3, ALG10, EOLA1, DRC12, DYNC2LI1, PABIR3, INKA2, FRMPD4, FGD6, COQ7, ARB2BP,
AEN, FRY, BACC1, DLX1, CHIC1, FANCA, CPS1, GMEB2, C3orf36, ATP6V0E1, GAN, EVI2B, BCL7C, ADGRE3, FGFRL1, ATG10, EMC3, EPRS1, CHMP4B, DROSHA, DCAF10, CCR1, RNASE2CP, ATP6V1D, AKTIP,
ANKHD1-EIF4EBP3, BEND7, ELFN2, ATP10D, AP3S1, CLGN, DLL4, DGCR6, GAP43, BROX, ADAMTS5, AMIGO1, EGLN2, CHRNA9, CLCN4, EIF4A1, CTBP2, CYP11A1, FASTKD2, DCAF6, FAM241A, CEACAM8, CFLAR, GDF5, AGXT2,
CARS2, LINC03033, ARL2BP, E2F6, ANLN, SINHCAF, AKAP12, ABCA6, EXOC3L4, ANKMY2, ATF7IP, ACTN1, CDCA5, ARMC6, ASTL, DUSP16, AP3B2, DDX60L, ACD, CTNNAL1, CNPY2, DORIP1, FNBP4, COL13A1, BDKRB2,
CEPT1, EXOSC7, ABCD3, CCDC28B, AGT, DGKB, GBP5, EEA1, ATG2A, CEP350, ERC1, BRD7P3, ASB13, DTX1, ESRG, COASY, CDC42SE2, C9orf43, GJC2, ATG9A, C11orf42, FBXO10, ANXA1, CASS4, CLMP,
GGCX, EIF2S3, AMMECR1L, LINC02915, AMZ2, DNAJB12, BST2, CTTN, CYTH2, SPATA31G1, CITED1, CCDC117, DCLK2, GIPR, ALG3, ABCC11, DDRGK1, FASN, DEPDC7, FDX2, ARRDC3, GFPT1, DSEL, GABBR2, BASP1,
CR1, AGAP3, GDF15, BHLHE41, FAM193B, CACNA1I, ABHD1, FBXO42, DMBX1, DYNC1LI1, FCHSD2, FJX1, GALNT10, CRIM1, C4orf36, FAM227B, FLJ41941, CCDC97, DEAF1, BLOC1S6, ENAH, E4F1, CEP20, MIMS1, DIRAS1,
CENPC, CRH, ECT2L, FANCI, NALF1, EGFR, C1orf87, EAF1, FAM168A, EFHB, CLPSL2, VEGFD, FCGR2A, FAM24B, ABCB8, C9orf153, CCNL1, CLDN24, DUSP28, ACE2, BAG2, CAPG, ATXN2L, CCDC59, DBI,
CDC42EP1, ANKRD16, AGPS, ACP4, GM2A, ALG1L1P, CSF1R, FAM86B1, CYP27B1, ATP6V1A, ELL, ADM, BEND6, ACMSD, ALG14, EPS8, C14orf119, DLD, EIF5B, GCNA, ATXN1, CHCHD5, FGF20, ARHGAP20, GADD45B,
CAMKMT, GLIPR1, CMTM2, GLYR1, GFAP, CEP78, COX8A, AMIGO2, FHIP1B, CLPB, CBX4, SLIRP-OT1, COL27A1, IFT38, CFL2, CDKN1A, ARGLU1, FAM170B, ARHGAP21, ARAF, C6orf58, BORCS7, CELF1, DDX56, CLUHP3,
ADGRG1, BIN1, ATG7, AATF, COX7A2L, CDIPT, CARD6, ESCO1, BTG1, FBXO36, ATP6V0A1, CCDC146, FBXO24, ANGPT1, EIF2S1, AIRIM, ATXN2, DCSTAMP, C15orf61, DLST, ECHDC1, B3GAT3, ASXL2, CLPTM1, FBXO15,
BACH2, BCCIP, DDX59, ASNS, ASB3, ACAP3, ADAT2, C1orf52, EXOSC1, FKBP5, ARHGAP26, CLK1, C19orf48P

Gene set: CEBPB_IMR-90_hg19_1
